Disease: Wilson disease
Species: Xenopus tropicalis
Database: Alliance of Genome Resources disease annotations
Description: A metal metabolism disease that is characterized by excess copper stored in various body tissues, particularly the liver, brain, and corneas of the eyes.
Identifier: DOID:893
Synonyms: cerebral pseudoscleroses; cerebral pseudosclerosis; copper storage disease; hepatic form of Wilson disease; Hepatocerebral Degeneration; hepatocerebral degenerations
Parent terms: is a liver disease; is a movement disease; is a basal ganglia disease; is a metal metabolism disorder; is a Nervous System Heredodegenerative Disorders; is a Metabolic Brain Diseases, Inborn
Evidence codes: IEA electronic annotation

Associated genes (8):
- cp (ceruloplasmin (ferroxidase)): marker via orthology, IEA based on CP (Hsa), Cp (Rno)
- atp7a (ATPase copper transporting alpha): implicated via orthology, IEA based on CCC2 (Sce) | marker via orthology, IEA based on Atp7a (Rno)
- hmgcr (3-hydroxy-3-methylglutaryl-CoA reductase): implicated via orthology, IEA based on Hmgcr (Rno)
- slc31a2 (solute carrier family 31 member 2): implicated via orthology, IEA based on Ctr1B (Dme)
- anxa5 (annexin A5): marker via orthology, IEA based on Anxa5 (Rno)
- smpd1 (sphingomyelin phosphodiesterase 1): implicated via orthology, IEA based on Smpd1 (Rno)
- cyp27b1 (cytochrome P450 family 27 subfamily B member 1): implicated via orthology, IEA based on Cyp27b1 (Rno)
- atp7b (ATPase, Cu++ transporting, beta polypeptide): implicated via orthology, IEA based on ATP7B (Hsa), Atp7b (Mmu), Atp7b (Rno), CCC2 (Sce)
